u87mg
Homo sapiens, Harmonizome dataset GeneRIF Biological Term Annotations

A human epithelial cell derived from subject with grade IV glioblastoma; astrocytoma. (Experimental Factor Ontology, EFO_0005237)

Set type: biological term
Association: gene-biological term associations from literature-supported statements describing functions of genes
Measurement: association by literature curation

Genes (27):
SMC1A, PTEN, PPM1D, XCL1, HIF1A, FOXA2, SPARC, CDKN1A, ING4, MMP9, TP53, PROM1, MGMT, PA2G4, SOX14, AEBP1, PTGS2, ELK1, MIR218-1, CAV1, GLI1, EGFR, FGF2, AGER, AKT1,
MAPK8, EGR1
